Organism: Drosophila melanogaster
Source: FlyBase phenotype annotations (phenotypic class, or the anatomical structure affected)

Genes whose perturbation gives this phenotype (3):
- sim (single-minded): sim<2> PMID:1997208
- sli (slit): sli<2> PMID:1997208
- oc (ocelliless): oc<9> PMID:1997208

Phenotype: larval lateral VUM motor neuron of abdominal 3 neuromere
Larval lateral VUM motor neuron with its soma in the abdominal 3 neuromere. It forms type II synapses to a muscle cell of abdominal 3 lateral transverse muscle 2 and a muscle cell of abdominal 3 lateral transverse muscle 1 and a muscle cell of abdominal 3 lateral transverse muscle 4 and a muscle cell of abdominal 3 lateral transverse muscle 3 and a muscle cell of abdominal 3 lateral oblique muscle 1 and a abdominal 3 segment border muscle cell.
Identifier: FBbt:00002258
Synonyms: A3 lateral VUM MN; A3 MNSNa-II; abdominal 3 lateral VUM MN; abdominal 3 lateral VUM motor neuron; abdominal 3 MNSNa-II; abdominal 3 VUM3 neuron
Parent terms: is a larval abdominal 3 neuron; is a larval A1-7-innervating lateral VUM motor neuron
